Organism: Rattus norvegicus
Source: Rat Genome Database disease ontology annotations
Evidence codes: ISO sequence orthology

Genes annotated directly (1):
- Tnni3 (troponin I3, cardiac type): ISO from CTD; ISO from OMIM; ISO from ClinVar PMID:11735257

Disease: dilated cardiomyopathy 2A
A dilated cardiomyopathy that has material basis in mutation in the TNNI3 gene on chromosome 19q13.
Identifier: DOID:0110460
Synonyms: CARDIOMYOPATHY, CONGESTIVE, AUTOSOMAL RECESSIVE; CMD2A
Parent terms: is a autosomal recessive disease; is a dilated cardiomyopathy
